Organism: Rattus norvegicus
Source: NCI-Nature Pathway Interaction Database, Enrichment Map gene sets
Note: members projected from human orthologs

Genes (34):
- Mapk3 (mitogen activated protein kinase 3)
- Stat5b (signal transducer and activator of transcription 5B)
- Ywhaz (tyrosine 3-monooxygenase/tryptophan 5-monooxygenase activation protein, zeta)
- Cish (cytokine inducible SH2-containing protein)
- Stat5a (signal transducer and activator of transcription 5A)
- Stat1 (signal transducer and activator of transcription 1)
- Ptpn11 (protein tyrosine phosphatase, non-receptor type 11)
- Jak2 (Janus kinase 2)
- Irf8 (interferon regulatory factor 8)
- Sos1 (SOS Ras/Rac guanine nucleotide exchange factor 1)
- Kras (KRAS proto-oncogene, GTPase)
- Lyn (LYN proto-oncogene, Src family tyrosine kinase)
- Pik3r1 (phosphoinositide-3-kinase regulatory subunit 1)
- Osm (oncostatin M)
- Syk (spleen associated tyrosine kinase)
- Grb2 (growth factor receptor bound protein 2)
- Fos (Fos proto-oncogene, AP-1 transcription factor subunit)
- Csf2 (colony stimulating factor 2)
- Csf2rb (colony stimulating factor 2 receptor subunit beta)
- Nras (NRAS proto-oncogene, GTPase)
- Raf1 (Raf-1 proto-oncogene, serine/threonine kinase)
- Shc1 (SHC adaptor protein 1)
- Ccl12 (C-C motif chemokine ligand 12)
- Mapk1 (mitogen activated protein kinase 1)
- Prkaca (protein kinase cAMP-activated catalytic subunit alpha)
- Gab2 (GRB2-associated binding protein 2)
- Ikbkb (inhibitor of nuclear factor kappa B kinase subunit beta)
- Inpp5d (inositol polyphosphate-5-phosphatase D)
- Pim1 (Pim-1 proto-oncogene, serine/threonine kinase)
- Hras (HRas proto-oncogene, GTPase)
- Stat3 (signal transducer and activator of transcription 3)
- Map2k2 (mitogen activated protein kinase kinase 2)
- Map2k1 (mitogen activated protein kinase kinase 1)
- Prkacb (protein kinase cAMP-activated catalytic subunit beta)

Pathway: GMCSF-mediated signaling events
